Duane retraction syndrome 3
Danio rerio, Alliance of Genome Resources disease annotations

A Duane retraction syndrome that has material basis in heterozygous mutation in the MAFB gene on chromosome 20q12.

Identifier: DOID:0061029
Synonyms: Duane retraction syndrome 3 with or without deafness; Duane retraction syndrome type 3; Duane syndrome type 3; DURS3
Parent terms: is a autosomal dominant disease; is a Duane retraction syndrome
Evidence codes: IEA electronic annotation

Associated genes (2):
- mafba (MAF bZIP transcription factor Ba): implicated via orthology, IEA based on MAFB (Hsa)
- mafbb (v-maf avian musculoaponeurotic fibrosarcoma oncogene homolog Bb): implicated via orthology, IEA based on MAFB (Hsa)
